# negative regulation of membrane permeability

Organism: Bos taurus
Source: Gene Ontology annotations
Aspect: biological process
Evidence codes: IEA electronic annotation

Any process that stops, prevents or reduces the frequency, rate or extent of the passage or uptake of molecules by a membrane.

Genes annotated directly (1):
- RASIP1 (Ras interacting protein 1): involved in, IEA

Further genes annotated to more specific terms (8):
- CKMT1A (creatine kinase, mitochondrial 1A)
- MPV17L (MPV17 mitochondrial inner membrane protein like)
- BAK1 (BCL2 antagonist/killer 1)
- NOL3 (nucleolar protein 3)
- SLC35F6 (solute carrier family 35 member F6)
- ACAA2 (acetyl-CoA acyltransferase 2)
- TMEM14A (transmembrane protein 14A)
- SLC25A5 (solute carrier family 25 member 5)

Identifier: GO:1905709
Parent terms: is a regulation of membrane permeability
Child terms with annotated genes: negative regulation of mitochondrial membrane permeability (8)
